Gene list: sox11
Species: Homo sapiens
Database: Harmonizome dataset GeneRIF Biological Term Annotations
Description: SRY (sex determining region Y)-box 11. This intronless gene encodes a member of the SOX (SRY-related HMG-box) family of transcription factors involved in the regulation of embryonic development and in the determination of the cell fate. The encoded protein may act as a transcriptional regulator after forming a protein complex with other proteins. The protein may function in the developing nervous system and play a role in tumorigenesis. [provided by RefSeq, Jul 2008] (NCBI Entrez Gene Database, 6664)
Set type: biological term
Association: gene-biological term associations from literature-supported statements describing functions of genes
Measurement: association by literature curation

Genes (11):
- ADAM12 (ADAM metallopeptidase domain 12)
- CCN4 (cellular communication network factor 4)
- CCND1 (cyclin D1)
- DBN1 (drebrin 1)
- FAP (fibroblast activation protein alpha)
- HILPDA (hypoxia inducible lipid droplet associated)
- PAX5 (paired box 5)
- PDGFA (platelet derived growth factor subunit A)
- SETMAR (SET and mariner transposase domain methyltransferase)
- SOX11 (SRY-box transcription factor 11)
- SOX2 (SRY-box transcription factor 2)
